# auditory system disease

Organism: Homo sapiens
Source: DISEASES (Jensen lab), knowledge channel; confidence from 1 to 5

A sensory system disease that is characterized by auditory dysfunction located in the auditory system.

Genes annotated directly (1):
- DIABLO (diablo IAP-binding mitochondrial protein): confidence 4, UniProtKB-KW | confidence 5, MedlinePlus

Genes annotated directly: confidence 5, MedlinePlus | confidence 4, UniProtKB-KW (82):
ACTG1, ADCY1, BDP1, CABP2, CCDC50, CDH23, CEACAM16, CIB2, CLDN14, CLIC5, COCH, COL11A2, COL4A6, CRYM, DCDC2, DIAPH1, ELMOD3, EPS8, ESPN, ESRRB, EYA4, GJB2, GJB3, GJB6, GRHL2,
GRXCR1, GRXCR2, GSDME, HGF, HOMER2, ILDR1, KARS1, KCNQ4, LHFPL5, LOXHD1, LRTOMT, MARVELD2, MET, MSRB3, MT-CO1, MYH14, MYH9, MYO15A, MYO3A, MYO6, MYO7A, NARS2, OSBPL2, OTOA, OTOF,
OTOG, OTOGL, P2RX2, PCDH15, PJVK, PNPT1, POU3F4, POU4F3, PRPS1, PTPRQ, RDX, RIPOR2, SERPINB6, SLC17A8, SLC26A4, SLC26A5, SMPX, STRC, SYNE4, TBC1D24, TECTA, TMC1, TMEM132E, TMIE, TMPRSS3,
TNC, TPRN, TRIOBP, TSPEAR, USH1C, WFS1, WHRN

Genes annotated directly: confidence 4, UniProtKB-KW (52):
ATP11A MPZL2 ESRP1 TMEM43 ATP2B2 MAP1B GPR156 PDZD7 CD164 GRAP SLC44A4 CDC14A PLS1 CLRN2 NLRP3 SPNS2 GREB1L TRRAP KITLG COL11A1 EPHA10 WBP2 PKHD1L1 AFG2B S1PR2
MINAR2 EPS8L2 PPIP5K2 ROR1 CLDN9 USP48 PI4KB DMXL2 ATOH1 SIX1 STX4 GDF6 SCD5 ABCC1 GAS2 DIAPH3 TMTC4 MCM2 TBL1Y SLC12A2 THOC1 PDE1C TRMU REST LMX1A
GAB1 MYO1F

Genes annotated directly: confidence 5, MedlinePlus (8):
- BSND (barttin CLCNK type accessory subunit beta)
- DSPP (dentin sialophosphoprotein)
- GIPC3 (GIPC PDZ domain containing family member 3)
- GPSM2 (G protein signaling modulator 2)
- hsa-miR-96-5p
- MT-RNR1 (mitochondrially encoded 12S RNA)
- MT-TS1 (mitochondrially encoded tRNA serine 1 (UCN))
- TJP2 (tight junction protein 2)

Further genes annotated to more specific terms (52):
AGRN, USH2A, MITF, CDT1, ORC6, DNMT1, SLC29A3, TIMM8A, MLPH, RAB27A, PAX3, FGFR3, NOG, CST3, SDC1, SDC3, CDC6, BCS1L, APCS, SERAC1, HARS2, MYO5A, ADGRV1, FGFR2, HSD17B4,
LORICRIN, CISD2, FGF10, SLC19A2, HSPG2, ITM2B, SALL1, TWNK, APP, CLU, USH1G, SERPINA3, SLITRK6, TXNL4A, CLRN1, HARS1, ORC1, KMT2D, LRP2, APOE, LARS2, SDC2, ORC4, KDM6A, NF2,
CLPP, GPC1

Identifier: DOID:2742
Synonyms: ear and mastoid disease; ear disease; ear diseases; otological disease; otological diseases; otologic disease
Parent terms: is a sensory system disease; is a Otorhinolaryngologic Diseases
Child terms with annotated genes: tarsal-carpal coalition syndrome (1); retrocochlear disease (2); inner ear disease (31); Congenital Microtia (5); Hearing Disorders (186)
